GO term: 5-hydroxymethyl-dUMP N-hydrolase activity
Species: Pseudomonas aeruginosa PAO1
Database: Gene Ontology annotations
Description: Catalysis of the reaction: 5-hydroxymethyl-dUMP + H2O = 2-deoxy-D-ribose 5-phosphate + 5-hydroxymethyluracil.
Identifier: GO:0070694
Parent terms: is a hydrolase activity, hydrolyzing N-glycosyl compounds
Aspect: molecular function
Evidence codes: IBA biological aspect of ancestor

Genes annotated directly (2):
- PA0144 (hypothetical protein): enables, IBA
- PA0145 (hypothetical protein): enables, IBA
